Gene set: Urachal adenocarcinoma
Species: Homo sapiens
Database: Enrichr library Rare Diseases AutoRIF ARCHS4 Predictions
Set type: genes associated with a disease
Resource: https://amp.pharm.mssm.edu/geneshot/

Genes (200):
TSPAN1, NAT2, CBLC, MGAT4B, ENTPD5, MTMR11, CDH17, ZDHHC5, POF1B, GNA11, TMEM238L, CMTM4, DHRS11, EPCAM, LYPD8, SPINT1, PIGR, CDX1, UGT2B17, GPR15LG, CANT1, GPX2, EPS8L2, LAD1, PTPRH,
SLC39A5, ATP8B1, PLS1, MISP, NR1I2, RNF128, GLUD1, LRP5, FAM120A, FUT3, SEMA4G, CTNNA1, CGN, MYH14, CHP2, CDH1, ST6GALNAC1, MEP1A, ACSL5, CNNM4, TWF1, PRR15, PTPRK, ZNF664, CNOT1,
MUC13, TJP3, ENTPD8, EPB41L4B, HDLBP, IL22RA1, FLNB, AOC1, SLC44A4, CD2AP, IGHA2, ITPR3, B3GNT3, GMDS, CAPN5, C11orf86, MUC3A, KIAA1671, PHGR1, USH1C, UGT2A3, ELF3, SLC51B, KLF5, NR1H4,
SELENOP, GUCA2A, MYO1D, ZG16, CEACAM1, SOWAHB, PKP3, TFF3, SDCBP2, NXPE4, CCL15-CCL14, FABP1, SERINC2, TGOLN2, CEACAM5, ADH1C, HHLA2, PLCB3, CLCA1, TMIGD1, CCDC68, OLFM4, CDX2, MYO7B, LMTK2,
VILL, EPS8L3, MLEC, SH3D19, CTNND1, CDHR2, MOGAT2, GUCY2C, ST14, SLC26A3, PANK3, BTNL8, LSR, NXPE1, ARHGEF16, PLEKHG6, MTTP, PRR15L, ISX, CLTC, SLC9A2, SUCLG2, CLCA4, MAOA, BAIAP2L1,
VIL1, HNF4A, IL13RA1, TSPAN8, ATP1A1, SLC39A7, BLTP2, SLC9A3, ARHGEF34P, DSG2, CES2, HEPH, F11R, ERBB3, CYP4F12, MS4A12, RAB25, TRIM15, BAIAP2L2, CDC42EP5, GOLM1, RAD23B, CLDN7, FERMT1, AMN,
CMPK1, SLC26A2, TMEM45B, FAM3D, ELMO3, KRT20, CDC42BPB, ARHGEF5, TM9SF3, RALGAPB, NHSL3, ARHGAP35, MUC17, MYO1A, GSR, MST1R, CEP170B, CLDN23, UGT1A10, GPA33, MALL, NOP9, FXYD3, REG4, TRIM31,
PPP1R14D, CLRN3, B3GALT5, MYO5B, CANX, GALNT3, HSD11B2, PRSS8, ATRN, LGALS4, NHERF4, TMEM54, TJP2, HKDC1, CLDN4, CDHR5, DMBT1, FCGBP, C1orf115, RETNLB, PRAP1, ARFGEF2, STK24, BTNL3, RRBP1
